# P granule (GO:0043186)

Organism: Caenorhabditis elegans
Source: WormEnrichr library GO Cellular Component GeneRIF
Set type: genes linked to the term through PubMed papers that mention both

Genes (38):
- ifet-1 (Translational repressor ifet-1)
- ego-1 (RNA-directed RNA polymerase)
- lsm-3 (U6 snRNA-associated Sm-like protein LSm3)
- glo-4 (X-linked retinitis pigmentosa GTPase regulator homolog)
- glh-1 (ATP-dependent RNA helicase glh-1)
- pgp-2 (ABC-type xenobiotic transporter)
- vbh-1 (RNA helicase)
- mrp-4 (Multidrug resistance-associated protein 1)
- csn-5 (COP9 signalosome complex subunit 5)
- lex-1 (Tat-binding homolog 7)
- iff-1 (Eukaryotic translation initiation factor 5A;Eukaryotic translation initiation factor 5A-1;Translation elongation factor IF5A C-terminal domain-containing protein)
- agxt-1 (Alanine--glyoxylate aminotransferase)
- meg-3 (uncharacterized protein)
- pan-1 (P-granule-associated novel protein 1)
- fbf-2 (Fem-3 mRNA-binding factor 2)
- cgh-1 (ATP-dependent RNA helicase cgh-1)
- unc-119 (Protein unc-119)
- dcap-2 (m7GpppN-mRNA hydrolase dcap-2)
- gld-4 (Poly(A) RNA polymerase gld-4)
- mbk-2 (Dual specificity tyrosine-phosphorylation-regulated kinase mbk-2)
- cdc-25.3 (M-phase inducer phosphatase cdc-25.3)
- gld-2 (Poly(A) RNA polymerase gld-2;polynucleotide adenylyltransferase)
- kgb-1 (GLH-binding kinase 1)
- pugs-5 (Protein upregulated in glial subsets pugs-5)
- pgl-1 (Guanyl-specific ribonuclease pgl-1)
- car-1 (Protein LSM14 homolog car-1)
- lsm-1 (U6 snRNA-associated Sm-like protein LSm1)
- ccz-1 (Vacuolar fusion protein CCZ1 homolog)
- elli-1 (Enlarged germline granules protein 1)
- nhl-2 (B box-type domain-containing protein)
- pgl-3 (Guanyl-specific ribonuclease pgl-3)
- sand-1 (Vacuolar fusion protein MON1 homolog)
- dcap-1 (mRNA-decapping enzyme 1)
- lin-35 (Retinoblastoma-like protein homolog lin-35)
- dcr-1 (Death-promoting deoxyribonuclease)
- tam-1 (RING-type domain-containing protein)
- rde-12 (DEAD-box ATP-dependent RNA helicase rde-12)
- mut-16 (MUTator)
